Set: TIMP2
Species: Homo sapiens
Database: Harmonizome dataset Pathway Commons Protein-Protein Interactions
Description: TIMP metallopeptidase inhibitor 2. This gene is a member of the TIMP gene family. The proteins encoded by this gene family are natural inhibitors of the matrix metalloproteinases, a group of peptidases involved in degradation of the extracellular matrix. In addition to an inhibitory role against metalloproteinases, the encoded protein has a unique role among TIMP family members in its ability to directly suppress the proliferation of endothelial cells. As a result, the encoded protein may be critical to the maintenance of tissue homeostasis by suppressing the proliferation of quiescent tissues in response to angiogenic factors, and by inhibiting protease activity in tissues undergoing remodelling of the extracellular matrix. [provided by RefSeq, Jul 2008] (NCBI Entrez Gene Database, 7077)
Link: http://www.ncbi.nlm.nih.gov/gene/7077
Set type: interacting protein
Association: protein-protein associations from low-throughput or high-throughput protein-protein interaction data
Measurement: association by data aggregation

Genes (24):
- RANBP1 (RAN binding protein 1)
- PAICS (phosphoribosylaminoimidazole carboxylase and phosphoribosylaminoimidazolesuccinocarboxamide synthase)
- NPEPPS (aminopeptidase puromycin sensitive)
- PSME3 (proteasome activator subunit 3)
- PSMA6 (proteasome 20S subunit alpha 6)
- RPL29 (ribosomal protein L29)
- MMP8 (matrix metallopeptidase 8)
- MMP14 (matrix metallopeptidase 14)
- ITGA3 (integrin subunit alpha 3)
- RAB3A (RAB3A, member RAS oncogene family)
- ITGB1 (integrin subunit beta 1)
- HSPA4L (heat shock protein family A (Hsp70) member 4 like)
- PCMT1 (protein-L-isoaspartate (D-aspartate) O-methyltransferase)
- NUDC (nuclear distribution C, dynein complex regulator)
- MMP16 (matrix metallopeptidase 16)
- APC2 (APC regulator of Wnt signaling pathway 2)
- PSAT1 (phosphoserine aminotransferase 1)
- PGRMC1 (progesterone receptor membrane component 1)
- ECHS1 (enoyl-CoA hydratase, short chain 1)
- GANAB (glucosidase II alpha subunit)
- BAG3 (BAG cochaperone 3)
- PSMA7 (proteasome 20S subunit alpha 7)
- SNCG (synuclein gamma)
- MMP2 (matrix metallopeptidase 2)
